PTCH2 (Homo sapiens): relations recorded in curated interaction databases

PTCH2 interacts with ADCY3 (BioGRID) [PMID 33961781]; ARRB1 (IntAct/BioGRID) [PMID 17620599]; BTN2A2 (BioGRID) [PMID 33961781]; C1orf43 (BioGRID) [PMID 33961781]; DHH (HPRD) [PMID 9811851]; DHRS3 (BioGRID) [PMID 33961781]; DHRS7 (BioGRID) [PMID 33961781]; IHH (HPRD) [PMID 9811851]; PLEKHH3 (BioGRID) [PMID 33961781]; PTPRS (BioGRID) [PMID 33961781]; SHH (HPRD) [PMID 9811851]; SMO (BioGRID/HPRD) [PMID 9811851]; SQLE (BioGRID) [PMID 33961781]; STAM2 (BioGRID) [PMID 33961781]; TAP2 (BioGRID) [PMID 33961781]; TRIM25 (BioGRID) [PMID 29117863]; USP15 (BioGRID) [PMID 28276505]; VIRMA (BioGRID) [PMID 29507755]; WDR44 (BioGRID) [PMID 33961781].